JUND (JunD proto-oncogene, AP-1 transcription factor subunit) (part 9 of 9)
Homo sapiens, UniBind robust binding sites

Method: ChIP-seq peaks with a well-placed motif match, within 1000 bases of a transcription start site; from most of the collection's experiments

Genes with a site, most supported first, continued:
ENSG00000279673, PLD1, TMEM212, ENSG00000236686, LINC02068, ECT2, LOC124900555, AC008180.2, AC104640.1, MIR7977, ASS1P7, LINC00578, AC007953.1, TTC14, TTC14-DT, ENSG00000276074, AC012081.1, ENSG00000238837, EIF3EP4, ENSG00000244346, ENSG00000289859, YEATS2, AC131235.3, MIR1224, ALG3,
EEF1AKMT4, EEF1AKMT4-ECE2, ENSG00000289500, AC107294.1, AC107294.3, C3orf70, EHHADH, MIR5588, IGF2BP2-AS1, ENSG00000234548, SNORA63B, MASP1, LOC101929130, ENSG00000224187, IL1RAP, ENSG00000223117, GMNC, OSTN-AS1, FGF12-AS2, PLAAT1, ENSG00000289385, HES1, ENSG00000225742, ENSG00000231770, XXYLT1,
RPL31P22, RNU6ATAC24P, RPL24P6, ENSG00000289747, DYNLT2B, TM4SF19-AS1, ENSG00000272741, RN7SL434P, UBXN7-AS1, SMCO1, PIGZ, MELTF-AS1, AC128709.1, MIR922, FYTTD1, ZNF732, PCGF3, PCGF3-AS1, CPLX1, AC139887.3, RNF212, AC092535.4, ENSG00000215367, AC078852.2, FAM53A,
MXD4, ZFYVE28, CFAP99, TNIP2, SH3BP2, NOP14, GRK4, HTT-AS, RGS12, ADRA2C, FAM86EP, ENSG00000253917, AC105415.1, NSG1, RN7SKP113, STK32B, CRMP1, ENSG00000282742, ENSG00000287331, AC097382.3, ENSG00000245468, MIR4274, LOC389199, AC105345.1, FAM86KP,
LOC105369250, ENSG00000250393, ENSG00000271544, ENSG00000250074, RNA5SP156, LINC02360, AC108037.1, RAB28, LINC00504, CC2D2A, FBXL5, PFDN1P2, TAPT1, TAPT1-AS1, LDB2, FAM184B, NCAPG, DCAF16, LCORL, SLIT2, AC097505.1, ENSG00000250039, ADGRA3, ENSG00000251292, ENSG00000251638,
AC097480.1, MIR4275, AC079772.1, AC110790.1, ENSG00000251438, MIR4801, PGCKA1, AC027607.1, RELL1, AC098680.2, AC079921.2, ENSG00000231707, ENSG00000250568, PDS5A, AC108050.1, ENSG00000249216, SHISA3, ATP8A1, ENSG00000260519, GRXCR1, RN7SKP82, AC111198.1, AC096586.1, GNPDA2, RPL21P52,
USP46, USP46-DT, LNX1-AS1, RN7SKP30, NMU, EXOC1-AS1, PPAT, POLR2B, IGFBP7-AS1, AC013724.1, AC019133.1, ENSG00000248692, ENSG00000288567, MTCO3P27, LOC105377259, AC110809.1, RPS23P3, LOC101927237, CENPC, STAP1, LOC100419046, LOC124900175, FTLP10, TMPRSS11BNL, ENSG00000291282,
ENSG00000162840, ENSG00000289942, AC021146.12, LOC100422020, ENSG00000248763, AMTN, RN7SL218P, MTHFD2L, AC021180.1, PARM1-AS1, AC025244.1, RCHY1, THAP6, PPEF2, CXCL11, FAM47E-STBD1, STBD1, ENSG00000289515, AC034139.1, SEPTIN11, ENSG00000289586, ENSG00000248117, BMP2K-DT, NAA11, PRDM8-AS1,
PRKG2, ENOPH1, TMEM150C, AC067942.4, MIR575, AC104063.1, NKX6-1, RN7SL552P, WDFY3-AS2, MIR4452, KLHL8, SCPPPQ1, PKD2, AC131944.1, ENSG00000289034, RNU6-818P, ENSG00000276003, GRID2, ENSG00000249599, AC019131.1, ADH4, ADH1A, ADH1B, C4orf54, DNAJB14,
DDIT4L, DDIT4L-AS1, AC097459.1, ENSG00000251636, MIR1255A, AC004063.1, AC004069.1, ENSG00000250922, ARHGEF38-IT1, ENSG00000286147, RNU6-733P, LEF1, LEF1-AS1, COL25A1, COL25A1-DT, AC004067.1, PLA2G12A, ENSG00000288913, RNU6-205P, MIR297, TIFA, NEUROG2, MIR302D, MIR367, MIR302A,
MIR302C, MIR302CHG, MIR302B, ANK2-AS1, ARSJ, NDST4, AC093765.4, TRAM1L1, NDST3, PRSS12, METTL14, METTL14-DT, LINC01365, MAD2L1, ENSG00000250938, RNU6-550P, KIAA1191P1, PP12613, TRPC3-AS1, INTU, RNU6-583P, PGRMC2, ENSG00000251195, LINC02466, LINC02465,
PABPC4L, SERF1AP1, RN7SL382P, ENSG00000290022, RNF150, RPSAP36, HHIP-AS1, LOC124900792, ENSG00000240992, ENSG00000151611, LINC01095, LSM6, ENSG00000279845, POU4F2, AC092435.1, ENSG00000249004, ENSG00000280219, RNA5SP166, ENSG00000250357, AC108156.1, ENSG00000250905, AC105343.2, SNORD73B, ENSG00000251249, LOC105377489,
RPS3AP18, AC093599.1, AC106865.2, FGA, LRAT, PDGFC, ENSG00000250622, ENSG00000280140, FSTL5, RPL35AP12, TMA16, APELA, LOC391713, ENSG00000250725, SPOCK3, AC079349.1, ENSG00000270336, ANXA10, RPL9P16, RNU6-853P, LOC124900810, ENSG00000198948, APOBEC3AP1, GALNT7, GALNT7-DT,
AC097534.1, SCRG1, ENSG00000288025, AC093849.3, LINC02268, HPGD, ENSG00000251584, WDR17, ENSG00000249084, AC108169.1, RN7SKP13, AC114798.1, ENSG00000250292, ING2, TRAPPC11, RWDD4, STOX2, ENSG00000250726, AC099343.2, ENSG00000286256, MIR3945, AC093824.2, CCDC110, ENSG00000249679, SORBS2-AS1,
RNU4-64P, CYP4V2, FLJ38576, F11, AC107050.1, LINC02492, LOC105377603, ENSG00000249378, ENSG00000289879, LOC101930028, FRG1, FRG1-DT, PLEKHG4B, ENSG00000248925, PDCD6, PDCD6-AHRR, EXOC3, CEP72, ENSG00000249650, BRD9, TRIP13, AC122719.2, SLC6A19, IRX4, IRX4-DT,
IRX2, ENSG00000186493, ENSG00000248118, AC025187.1, AC026719.1, RN7SKP73, ADAMTS16, ADAMTS16-DT, NSUN2, SRD5A1, LOC105374642, LINC02142, LOC105374645, AC116361.1, MIR4458, SEMA5A-AS1, SEMA5A, SNHG18, ENSG00000251196, CTNND2, DNAH5, ENSG00000286970, ENSG00000272057, UQCRBP3, MIR887,
ZNF622, ENSG00000289112, LINC02217, LINC02223, LOC100421308, GUSBP1, ENSG00000248156, ENSG00000251273, ENSG00000279869, AC113370.1, AC008825.1, ENSG00000259786, ENSG00000270495, AC113386.1, RNU6-358P, RNU6-760P, TPT1P5, MTMR12, ZFR, NPR3, ENSG00000251062, AC025754.1, MIR580, CPLANE1, CPLANE1-AS1,
ENSG00000248216, RNU6-1190P, GDNF, ENSG00000248539, ENSG00000250048, AC114977.2, SNORD72, MROH2B, AC008945.2, ANXA2R-AS1, AC104119.1, ENSG00000289056, RPS17P11, SLC60A2P1, PELO, ITGA1, ITGA2, FST, ASS1P9, ARL15, ENSG00000288957, HSPB3, GZMK, ENSG00000240535, AC034238.3,
CDC20B, CCNO, CCNO-DT, MIER3, ENSG00000248652, ACTBL2, AC106822.1, ENSG00000248475, PART1, ENSG00000273701, ENSG00000275634, DEPDC1B, ENSG00000287434, ERCC8, NDUFAF2, LINC02057, LOC643307, KIF2A, ENSG00000288643, RNU6-661P, RNF180, RN7SL169P, ADAMTS6, TRIM23, TRAPPC13,
SHLD3, SGTB, AC010359.3, LOC105379003, ENSG00000250313, LINC02242, LOC124900198, AC093248.1, KGD4, CCDC125, PTCD2, MRPS27, LINC02056, AC063979.2, TMEM171, LOC340090, ENSG00000249743, ARHGEF28, ENSG00000288883, ENSG00000248942, LINC01333, ENC1, FAM169A, GCNT4, CERT1,
POLK, AGGF1, ENSG00000285000, TBCA, AC108482.1, AC108482.2, LHFPL2, DMGDH, BHMT2, TENT2, TRMT112P2, THBS4, FAM151B, FAM151B-DT, SKP1P5, RASGRF2, SSBP2, ENSG00000251374, AC008885.2, LOC105379051, ENSG00000249664, AC104118.1, SCARNA18, HAPLN1, EDIL3,
EDIL3-DT, ENSG00000284078, RN7SL629P, RNU6-606P, ENSG00000289462, ENSG00000250156, MIR9-2, ENSG00000245526, AC099554.1, CETN3, CETN3-AS1, POLR3G, MBLAC2, AC008799.2, ENSG00000251356, PCBP2P3, ENSG00000276426, AC026780.1, CCT7P2, ENSG00000249353, POU5F2, AC108102.1, ENSG00000287447, GPR150, RHOBTB3,
AC008840.1, ENSG00000249746, PCSK1, ERAP2, ENSG00000227836, MTCYBP40, RGMB, RGMB-AS1, AC008522.1, SLCO4C1, MACIR, NUDT12, LOC105379109, RNA5SP189, PSMC1P5, EFNA5, ENSG00000286882, PJA2, MAN2A1, ENSG00000249068, ENSG00000248966, TSLP, CAMK4, AC010261.1, EPB41L4A-AS3,
EPB41L4A, EPB41L4A-DT, TRIM36, FEM1C, TMED7, TMED7-TICAM2, ENSG00000248295, COMMD10, ENSG00000271918, AC018752.1, SEMA6A-AS1, SEMA6A-AS2, AC093534.2, LOC124901051, ZNF474-AS1, SNX2, SNX24, PPIC, ENSG00000249996, PRDM6, PRDM6-AS1, LOC107986448, AC025465.1, LINC02240, LOC105379158,
LINC02039, ALDH7A1, C5orf63, ENSG00000279446, FBN2, SLC27A6, ADAMTS19, ENSG00000249421, CHSY3, CSF2, P4HA2-AS1, SLC22A5, MIR3936HG, SEPTIN8, MIR1289-2, ENSG00000271128, ENSG00000279469, LINC01843, JADE2, RNU6-757P, TXNDC15, AC008406.1, MACROH2A1, AC026691.1, NEUROG1,
SMIM32, TRPC7, NME5, BRD8, KIF20A, CDC23, LRRTM2, RNU6-572P, SNORA74D, MZB1, DNAJC18, ENSG00000249689, CXXC5, ENSG00000250692, PFDN1, HBEGF, APBB3, SLC35A4, MIR6831, PCDHA9, PCDHAC1, PCDHAC2, AC010223.1, PCDHB2, PCDHB5,
AC005618.1, PCDHGB3, PCDHGA7, PCDHGB7, RN7SL68P, PCDHGC5, DIAPH1-AS1, NDFIP1, ENSG00000289306, SPRY4, LINC01844, YIPF5, PRELID2, RPL35AP17, DPYSL3, LOC100288484, C5orf46, ENSG00000250346, ENSG00000249834, SPINK9, ENSG00000283653, AC116312.1, GRPEL2, ENSG00000285736, ENSG00000253618,
MIR145, AC022100.1, CAMK2A, ENSG00000254333, ZNF300P1, GPX3, ENSG00000289970, AC011374.2, GLRA1, GRIA1, SAP30L, SAP30L-AS1, MIR1303, RPL21P57, GEMIN5, MRPL22, RNA5SP199, HAVCR1, GARIN3, ENSG00000251405, C5orf52, THG1L, LSM11, AC136424.2, AC134043.2,
UBLCP1, ENSG00000288764, ADRA1B, FABP6, SLU7, ATP10B, AC011363.1, LINC02159, GABRG2, AC010291.1, RPS15P6, ENSG00000253512, AC011369.1, WWC1, ENSG00000254042, ENSG00000248222, SPDL1, DOCK2, MIR3912, SH3PXD2B, LINC01944, AC008663.1, LINC02995, ENSG00000253959, LINC01484,
C5orf47, NSG2, AC011333.1, ENSG00000251670, MIR4634, ENSG00000289731, ENSG00000290935, NOP16, HIGD2A, NSD1, RAB24, PRELID1, B4GALT7, AC106795.5, ENSG00000249129, ZNF354B, ADAMTS2, ENSG00000290043, TBC1D9B, RNF130, ENSG00000253480, MAPK9, CNOT6, SCGB3A1, LINC00847,
HEIH, BTNL8, FOXO1B, LINC01962, ENSG00000250222, AC008443.4, ENSG00000274855, LINC02525, SLC22A23, PXDC1, AL391422.2, AL391422.3, ECI2, ECI2-DT, AL136309.4, ENSG00000285694, ENSG00000260239, KU-MEL-3, CDYL, RPP40, AL359643.2, AL031123.2, ENSG00000238221, RIOK1, CAGE1,
DSP, DSP-AS1, ENSG00000217746, BLOC1S5, BLOC1S5-TXNDC5, LOC105374910, SLC35B3, MIR5689HG, LINC02522, TMEM14C, TMEM14B, TMEM14B-DT, ENSG00000272162, MAK, SYCP2L, ELOVL2, ELOVL2-AS1, SMIM13, ERVFRD-1, AL022098.1, MCUR1, CD83, ENSG00000285639, ENSG00000217585, RNU6-1114P,
GMPR, ENSG00000219314, KIF13A, DEK, ENSG00000218976, RNF144B, AL031767.1, AL031767.2, AL512380.1, AL512380.2, ENSG00000286954, RNU6-1060P, ENSG00000289368, GPLD1, ARMH2, AL160400.1, SLC17A3, TRIM38, U91328.2, ENSG00000224447, H1-1, ENSG00000234816, H2BC3, H3C3, H1-2,
H3C5P, H2AC9P, H1-3, H3C7, H3C8, ENSG00000290789, H3C9P, BTN2A2, BTN3A1, BTN1A1P1, LINC00240, ENSG00000287966, VN1R13P, H2BC11, LOC100131289, H4C12, H1-5, H3C11, H4C13, H3C12, OR2W6P, AL358933.1, ZSCAN16-AS1, ZSCAN12, GPX5,
LINC01623, RNU6-930P, TRIM27, ZNF311, OR2P1P, OR2B3, OR2U2P, MAS1L, ENSG00000229281, TMEM183AP1, AL645939.4, ENSG00000270896, HLA-V, HLA-G, MCCD1P1, HLA-A, ENSG00000227766, DDX39BP2, ENSG00000224312, TRIM40, LINC02569, RN7SL353P, ENSG00000237923, SFTA2, ENSG00000233529,
TCF19, CCHCR1, LINC02571, LINC01149, MCCD1, DDX39B, DDX39B-AS1, SNORD84, MIR6832, DDAH2, ENSG00000235663, TNXB, ATF6B, AGER, NOTCH4, RNU6-603P, HLA-DRA, HLA-DQA1, ENSG00000230313, SLC39A7, RXRB, LINC03223, PFDN6, WDR46, MIR6834,
ENSG00000289100, TAPBP, ZBTB9, ENSG00000274259, UQCC2, LEMD2, LINC01016, RPS10, RPS10-NUDT3, SPDEF, FANCE, CLPSL2, SRPK1, MAPK13, PANDAR, ENSG00000285888, CPNE5, PPIL1, ENSG00000231150, ENSG00000281969, DAAM2-AS1, ADCY10P1, AL031778.1, RNA5SP207, ENSG00000280371,
LINC01276, FOXP4, FOXP4-AS1, USP49, TAF8, ENSG00000289216, PTCRA, ENSG00000231113, GNMT, PPP2R5D, PPP2R5D-DT, CUL9, ENSG00000287055, LOC124901321, LINC03040, CAPN11, DRC5, SPATS1, NUDT19P4, ENSG00000271857, RCAN2-DT, PLA2G7, MEP1A, ADGRF1, LOC100421158,
CRISP2, CRISP3, CRISP1, DEFB113, RPS15AP20, PKHD1, IL17A, IL17F, ENSG00000218363, TMEM14A, SREK1IP1P2, GSTA3, GSTA9P, CILK1, RPL31P28, ENSG00000218261, HMGCLL1, NPM1P36, COL21A1, ENSG00000216687, ENSG00000243828, LOC124900229, ENSG00000227706, AL713998.4, ENSG00000218834,
ADGRB3, ENSG00000230910, LOC127898563, SLC25A6P6, NDUFAB1P1, MIR30A, LOC100422453, KCNQ5, ENSG00000285844, MIR4282, ENSG00000290002, CGAS, MTO1, ENSG00000218483, FILIP1, RNU1-34P, ENSG00000217488, RNU6-248P, ENSG00000231533, SH3BGRL2, RPL35AP18, AL359715.2, AL078599.2, LINC01526, LAP3P1,
UBE3D, SNAP91, ENSG00000214460, NT5E, RNU4-72P, LOC100652960, HTR1E, ENSG00000111850, CNR1, ENSG00000220131, LOC124901358, PM20D2, PM20D2-AS1, RRAGD, ENSG00000237027, CASP8AP2, ENSG00000218730, AL138731.1, ENSG00000220370, ENSG00000220505, ENSG00000283010, ENSG00000289501, COQ3, ENSG00000216378, CRYBG1,
AL356859.1, RTN4IP1, QRSL1, RPL21P65, CD24, BEND3, ENSG00000280135, SEC63, NR2E1, SNX3, ENSG00000286562, Z98742.1, ENSG00000279498, LINC00222, ARMC2, RNY3P11, WASF1, SNORA40C, GTF3C6, Z99289.3, LOC101927664, ENSG00000225580, LOC124901497, ENSG00000289925, MROCKI,
ENSG00000228624, NT5DC1, LOC124901385, CALHM4, RWDD1, ENSG00000289304, ENSG00000218233, NUS1, ENSG00000289372, SLC35F1, ENSG00000220139, RNU6-194P, ENSG00000272714, HSF2, AL512283.3, NKAIN2, ENSG00000286299, HEY2-AS1, ENSG00000287731, MTCL3, ENSG00000255330, ARG1, ENPP3, ENPP1, TAAR9,
TAAR4P, AL032821.1, VNN2, TBPL1, LOC128092253, HBS1L, LOC124901405, AL049552.1, AL023284.4, LOC124901409, RPL7AP37, NHSL1, AL031772.1, FILNC1, LINC02941, ENSG00000275138, ADGRG6, ENSG00000217495, ENSG00000270655, ENSG00000278206, ENSG00000220739, ENSG00000289850, ENSG00000187103, ENSG00000216811, ADGB,
ADGB-DT, SASH1, UST, KATNA1, LRP11-AS1, IYD, AKAP12, ENSG00000217372, MTND4P13, MTND4LP20, MTND3P20, IPCEF1, ENSG00000288520, TIAM2, CLDN20, AL031773.1, SNORD28B, LOC115308161, AL355297.2, MIR4466, ENSG00000233044, ZDHHC14, LOC124901447, AMZ2P2, ENSG00000213076,
FNDC1-AS1, ENSG00000276413, ACAT2, SOD2-OT1, MRPL18, TCP1, PLG, ENSG00000276960, AL031121.3, RN7SL366P, ENSG00000288648, AL133538.1, AL590302.1, ENSG00000216624, LOC101929297, PRR18, LOC107986669, RPS6KA2, AL121935.1, ENSG00000291286, AL353747.2, ENSG00000287594, ENSG00000289838, AFDN, AL611929.1,
ENSG00000237987, AL136099.1, AL109924.4, LINC00574, RPL12P23, FAM120B, PDCD2, AC093627.1, FAM20C, AC093627.3, ENSG00000249852, PDGFA-DT, PRKAR1B, AC073957.2, AC091729.2, GPER1, INTS1, ELFN1, NUDT1, MRM2, ENSG00000286192, SNX8, LFNG, BRAT1, ENSG00000270822,
ENSG00000290673, WIPI2, LINC02983, ENSG00000273084, MIR589, ZNF853, AC073343.2, CCNB2P1, ENSG00000233108, ENSG00000233264, NXPH1, AC004160.1, THSD7A, TAS2R2, AC011891.2, ENSG00000271253, AC011287.1, CRPPA, SOSTDC1, ENSG00000236318, AC010082.1, ENSG00000223838, MACC1-OT1, MACC1-AS1, ENSG00000179460,
LINC01162, ASS1P11, CDCA7L, ENSG00000105889, AC002480.2, CCDC126, FAM221A, AC006026.3, PALS2, MIR148A, AC010719.1, SNX10, HOXA4, HOXA5, AC004080.2, CPVL-AS2, CPVL, CHN2, AC004593.2, AC007285.2, LINC01176, NOD1, INMT, INMT-MINDY4, MINDY4,
LOC105375224, ITPRID1, ENSG00000237004, RP9P, RN7SL505P, FLJ20712, AC009262.1, ENSG00000287249, TBX20, ENSG00000289335, EEPD1, AC007349.1, ELMO1, RPS17P13, TRGJP2, TRGJ1, TRGV9, RN7SL496P, SUGCT-AS1, LINC01450, INHBA-AS1, INHBA, COA1, URGCP-MRPS24, TUBG1P,
LINC00957, ENSG00000285596, ENSG00000290758, MYO1G, ADCY1, ENSG00000290107, SYSRN, ENSG00000225507, HUS1, C7orf57, RNU6-1091P, ENSG00000290114, DDC, ENSG00000288798, AC005999.1, AC006478.1, VSTM2A, RNU6-1125P, ENSG00000218586, EGFR-AS1, ENSG00000233454, ENSG00000213644, VN1R38P, ZNF736, ZNF680,
LOC124901656, LOC441239, ENSG00000282381, CCT6P1, CCT6A2P, VKORC1L1, ENSG00000249319, GTF2IP9, ENSG00000179342, ENSG00000177418, RABGEF1, AC027644.3, AC006013.1, GALNT17, TYW1B, SBDSP1, STX1A, RN7SL265P, CLIP2, ENSG00000287815, GTF2IRD1, RCC1L, PMS2P3, RHBDD2, POR,
MIR4651, ENSG00000280388, HSPB1, CCDC146, ENSG00000214439, ENSG00000291121, CCDC146-AS1, APTR, RNA5SP234, AC003988.1, CD36, ENSG00000279326, AC079799.1, ENSG00000230617, RPL7P30, ELAPOR2, DBF4, SLC25A40, ADAM22, ENSG00000228928, ZNF804B, STEAP2, STEAP2-AS1, TVP23CP1, FZD1,
LINC02932, AKAP9, ANKIB1, KRIT1, ENSG00000285953, ENSG00000289027, AC007566.1, HEPACAM2, GNG11, LOC107986821, PPP1R9A, PON2, PDK4, RNU7-188P, DLX6, BRI3, AC093799.1, MIR3609, ARPC1B, ENSG00000224448, CYP3A51P, MCM7, AP4M1, MBLAC1, AC073842.2,
RPL7P60, MIR4658, GAL3ST4, STAG3, GPC2, PVRIG, ENSG00000289760, NYAP1, AC092849.3, SAP25, POP7, EPHB4, SLC12A9, SLC12A9-AS1, SRRT, UFSP1, RN7SKP54, TRIM56, NAT16, MOGAT3, FIS1, RNU6-1104P, ENSG00000288749, ENSG00000232445, IFT22,
CUX1, ENSG00000239486, MIR4467, POLR2J3-UPK3BL2, POLR2J3, RELN, ORC5, LHFPL3-AS1, SYPL1, PIK3CG, PRKAR2B, LAMB1, ENSG00000226965, LRRN3, IMMP2L, RNA5SP237, GPR85, SMIM30, ENSG00000289630, LOC107986837, CAPZA2, ENSG00000287829, MTND4P6, MTCYBP6, LINC02476,
ENSG00000234927, WNT16, RNU7-154P, ENSG00000226636, CADPS2, ENSG00000289345, SPAM1, GRM8, ENSG00000236105, ENSG00000280347, MIR129-1, AC018638.7, TNPO3, TPI1P2, SMO, ENSG00000286722, ENSG00000238072, SMKR1, ZC3HC1, ENSG00000274500, ENSG00000278055, COPG2, AC234644.2, ENSG00000229858, H4P1,
MIR29B1, MIR29A, MKLN1-AS, PODXL, ENSG00000236281, RNU6-92P, AC008154.2, AKR1B1, AC083862.3, AC009542.1, RNU6-1154P, AC091736.1, AC015987.1, MTPN, PSMC1P3, LOC124900235, DGKI, ENSG00000289438, RN7SKP223, ZC3HAV1L, TBXAS1, RNA5SP248, ADCK2, ENSG00000289788, AGK,
AGK-DT, OR9A4, ENSG00000242736, TRBV8-1, TRBV7-3, TRBV12-1, TRBV5-5, TRBV12-4, TRBV14, TAS2R39, TMEM139, MIR6892, EPHA1-AS1, TAS2R62P, ENSG00000176510, OR2Q1P, ENSG00000214035, ENSG00000226592, EZH2, ZNF786, RN7SL521P, ENSG00000239719, ZNF212, ENSG00000244560, LOC155060,
ZNF467, LRRC61, ZNF775, LOC728743, TMEM176B, AOC1, KCNH2, ENSG00000272661, SMARCD3, WDR86, WDR86-AS1, CRYGN, ENSG00000290095, ENSG00000239911, AC006348.1, LINC01287, HTR5A, ENSG00000278998, LOC105375594, RBM33-DT, AC009403.2, SHH, LOC389602, ENSG00000229365, AC006967.3,
LOC105375610, PTPRN2, LINC01022, MIR5707, TDRP, ERICH1, MIR7160, AC245164.2, ENSG00000275461, DEFA8P, FAM86B3P, ENSG00000289622, ENSG00000270966, LOC105379230, LINC03022, AC104964.2, MIR1322, MIR598, FAM167A-AS1, BLK, LINC00208, GATA4, ENSG00000255144, LINC00681, AC106845.1,
MIR383, CCT3P1, FGF20, SLC7A2-IT1, SLC7A2, AC087273.1, ENSG00000254054, PCM1, AC124242.3, MTND4LP26, PSD3-AS1, LOC100128993, AC068880.3, SH2D4A, LINC02153, DOK2, BMP1, CCAR2, RN7SL303P, TNFRSF10D, RPL23AP55, AC100861.2, ENSG00000289461, NKX2-6, AC012574.1,
ADAM7-AS2, GNRH1, CDCA2, ENSG00000254178, AC011726.3, CHRNA2, PNOC, AC021678.2, RNU6-178P, AC025871.3, AC025871.2, FBXO16, EXTL3-AS1, AC108449.2, ENSG00000288735, ENSG00000254086, AC131254.2, LINC02209, MIR3148, RNU6-1218P, MBOAT4, AC026979.4, TEX15, SUMO2P16, AC068672.3,
LOC128092250, AC067838.1, MAK16, AF279873.3, BUD31P1, ENSG00000253569, UNC5D, LOC124902062, MTND5P41, LINC01605, BRF2, ENSG00000270865, ASH2L, AC084024.3, BAG4, LSM1, FGFR1, AC016813.1, AC067817.2, AC022733.2, LOC105379388, ZMAT4, GOLGA7, AC009630.4, KAT6A,
AC103724.3, VDAC3, AC090739.1, CHRNB3, RN7SL806P, POMK, ENSG00000253606, ENSG00000234713, ENSG00000253195, ENSG00000276685, ASNSP1, RN7SKP32, ENSG00000215177, SPIDR, RNU6-519P, ENSG00000253843, ENSG00000289275, LINC02947, ENSG00000253455, ENSG00000253702, SNAI2, ENSG00000288761, AC044893.2, PPDPFL, AC090155.1,
ENSG00000253810, AC023762.1, PCMTD1, ENSG00000228801, AC064807.2, ATP6V1H, LOC105375840, ENSG00000274310, RP1, ENSG00000248578, RNU6-596P, UBXN2B, CYP7A1, TOX-DT, TOX, LOC124900267, RAB2A, ENSG00000251396, AC068389.2, AC113143.3, AC091173.1, ENSG00000254120, TTPA, ENSG00000253894, MIR124-2HG,
LINC01299, MTFR1, ADHFE1, ENSG00000285791, AC009879.4, ENSG00000253623, VXN, RNU6-1324P, PPP1R42, LOC105375888, RNU7-102P, LINC01603, SULF1, ENSG00000253721, NCOA2, TRPA1, AC078906.1, KCNB2, SBSPON, C8orf89, AC111149.1, RN7SL760P, LOC105375903, GDAP1, AC103952.1,
CRISPLD1, HNF4G, ZFHX4, ZC2HC1A, ENSG00000286675, ENSG00000254352, IL7, ENSG00000285744, LOC124902076, LOC101927040, LOC124901966, AC036214.2, ENSG00000254181, ZNF704, ENSG00000253677, FABP4, FABP12, ENSG00000254151, ZFAND1, LOC100533622, ENSG00000260493, AC011773.2, CA3, ENSG00000254380, ATP6V0D2,
WWP1, AC090572.3, ENSG00000253778, AC037450.1, RNA5SP272, RPSAP74, COX6B1P6, TMEM64, LOC124906712, NECAB1, C8orf88, MIR4661, RUNX1T1, RPL34P18, CDH17, FSBP, VIRMA, VIRMA-DT, ENSG00000261437, ENSG00000270682, ENSG00000278914, ENSG00000253468, AC107909.2, AC027373.1, LOC100419977,
GRHL2, GRHL2-DT, ENSG00000289048, ENSG00000253633, ENSG00000250684, MTCO2P4, AC025370.1, RNU6-1011P, ENSG00000266289, ENSG00000254644, RIMS2, LRP12, ENSG00000253997, ZFPM2, ANGPT1, RSPO2, ENSG00000289094, PKHD1L1, EBAG9, EBAG9UORF, LINC01609, LOC100420746, RAD21, RAD21-AS1, MIR3610,
SLC30A8, ENPP2, ENSG00000250290, ENSG00000271219, ENSG00000255364, AC016405.2, ENSG00000253410, SACK1A-AS1, C8orf76, RNU6-628P, NTAQ1, LOC124902105, FBXO32, ENSG00000255313, AC100858.4, ZNF572, SQLE, SQLE-DT, LINC02964, RNU11-4P, MIR1205, MIR3686, ENSG00000229140, AC103718.1, TMEM71,
ENSG00000289316, MTCO1P49, MTND2P7, LOC101927822, ENSG00000278454, KHDRBS3, AC040914.1, ZYXP1, ENSG00000251744, LOC105375781, AGO2, ENSG00000280303, GPR20, ASTILCS, ENSG00000271959, LYNX1-SLURP2, MINCR, ZNF696, ENSG00000272172, LOC100310756, MROH6, NAPRT, ENSG00000279605, GFUS, ENSG00000254812,
PUF60, ENSG00000287222, EPPK1, AC109322.2, GRINA, GPAA1, SHARPIN, MAF1, HGH1, SCX, MIR6848, DGAT1, CATSPERQ, ENSG00000271698, FBXL6, ADCK5, ZFTRAF1, ARHGAP39, ZNF251, ZNF16, ENSG00000255530, DOCK8-AS1, LOC124902108, GLIS3-AS1, MIR101-2,
AL158147.1, ENSG00000237274, ENSG00000228132, ENSG00000237158, ENSG00000232946, LINC02851, ACTG1P14, ENSG00000227138, LURAP1L, ENSG00000214121, AL161449.2, LINC01235, RPL7AP47, ENSG00000291185, SNAPC3, SH3GL2, SAXO1, RRAGA, AL391834.2, ENSG00000231909, SLC24A2, AL158077.2, ENSG00000275980, MIR31, AL449423.1,
CDKN2B, DMRTA1, IFT74-AS1, RNA5SP281, TOPORS, ENSG00000288684, AL589642.2, RPS11P4, AL157884.2, ENSG00000236796, PRSS3P4, TRBV29OR9-2, PRSS3, RNU4ATAC11P, NUDT2, KIF24, MYORG, ENSG00000232983, CNTFR-AS1, RPP25L, SIGMAR1, GLULP4, MIR4667, TPM2, GBA2,
FAM221B, ENSG00000285645, HRCT1, RECK, CLTA, MIR4475, MIR4540, MIR4476, RNU6-677P, ENSG00000233111, EXOSC3, ENSG00000232454, ENSG00000226055, IGFBPL1, ENSG00000291061, ENSG00000180071, ENSG00000204860, RNA5SP283, LINC01410, AL512625.3, ENSG00000288771, LOC124902178, PTAR1, RNU2-5P, GDA,
ENSG00000230003, LOC101927358, ENSG00000270954, TRPM6, C9orf40, ENSG00000203321, NMRK1, OSTF1, RNU6-1228P, H3P32, TLE4, ENSG00000273806, FRMD3-AS1, IDNK, QNG1, HNRNPK, GOLM1, C9orf153, ENSG00000288575, GAS1, AL353752.2, DAPK1, LOC124902204, ENSG00000275017, NXNL2,
AL353150.1, BX470209.2, LINC01508, PAICSP2, SNORA84, MIR3651, OMD, ECM2, RNU6-714P, LOC100419515, CARD19, LOC101927993, AL390760.1, AL583839.1, MIR548AU, BARX1, BARX1-DT, SLC71A2, RNU6-669P, AL353768.2, AL161729.1, AL354861.3, ERCC6L2-AS1, ERCC6L2, ENSG00000237212,
LOC158434, LOC112268039, HSD17B3-AS1, HABP4, RNU6-798P, ENSG00000228957, TDRD7, AL512590.3, TMOD1, HEMGN, TRIM14, ANKS6, ENSG00000277828, ENSG00000271086, DPPA3P10, ENSG00000236763, ENSG00000270982, CYLC2, LINC01492, SMC2, OR13I1P, ENSG00000286536, ENSG00000289227, FSD1L, ZNF462,
ENSG00000289987, PPIAP88, ENSG00000230030, ACTL7A, TMEM245, MIR3927, TXNDC8, RPS21P5, LPAR1, LOC105376219, PTGR1, SHOC1, UGCG, ORM1, ORM2, TMEM268, TEX53, ENSG00000230284, AL137024.1, PAPPA-AS1, ASTN2, ENSG00000233516, ENSG00000289736, ENSG00000270917, C5,
CNTRL, OR1N1, RABGAP1, ENSG00000286718, ENSG00000225078, MIR600, AL390774.2, AL162724.1, NR5A1, MIR181A2HG, MIR181A2, ENSG00000236643, RPL35, FXNP2, PPP6C, PBX3, AL356309.1, ANGPTL2, ZNF79, TOR2A, ENG, AK1, ST6GALNAC4, ENSG00000234771, PTGES2,
PTGES2-DT, LCN2, AL359091.4, TRUB2, COQ4, TMSB4XP4, ODF2, GLE1, PKN3, SPOUT1, PHYHD1, SH3GLB2, MIGA2, DOLPP1, AL592211.2, ENSG00000204055, AL353803.2, C9orf50, UBE2V1P4, TOR1A, MIR6855, AL158207.2, GPR107, ENSG00000289226, MIR6856,
EXOSC2, LAMC3, LOC124900284, AIF1L, FAM78A, ENSG00000289000, POMT1, PRRT1B, RAPGEF1, TTF1, CFAP77, MED22, RPL7A, REXO4, CACFD1, AC002101.1, DBH-AS1, VAV2, BRD3, LINC02247, AL669970.3, LOC124902301, LINC02907, LOC101928525, KCNT1,
TMEM250, LHX3, INPP5E, SEC16A, C9orf163, MIR4673, NALT1, MIR4674, LINC01451, EGFL7, AGPAT2, LCN15, CCDC183, MAMDC4, FBXW5, C8G, PTGDS, ENSG00000284341, NPDC1, BX255925.1, ZMYND19, MT-ND3, MT-ND4, MT-TG, MT-TR,
MT-ND4L, MT-TT, MT-TP, ENSG00000228572, LINC00685, ENSG00000185960, CSF2RA, ENSG00000236017, ENSG00000169093, ENSG00000196433, CD99P1, MIR6089, LINC03112, GYG2, ARSH, ARSF, RPS27AP20, LOC124900497, MIR651, RNA5SP499, WWC3, HCCS, HCCS-DT, ARHGAP6, LIMK2P1,
FRMPD4, PRPS2, LINC01203, RAB9A, GLRA2, MOSPD2, FANCB, ENSG00000235929, ENSG00000288980, ZRSR2, AP1S2, GRPR, PPEF1, ENSG00000275800, BCLAF3, RN7SKP183, RNU6-266P, PRDX4, ZFX, ZFX-AS1, SNRPEP9, PCYT1B, POLA1, MAGEB1, TMEM47,
FTH1P29, RPGR, MID1IP1, AF241728.2, ENSG00000289127, ENSG00000289068, ENSG00000288856, ENSG00000223714, GPR34, ENSG00000287223, PPP1R2C, MAOB, LINC01204, MIR221, AC234772.2, KRT18P68, ENSG00000236751, ENSG00000288759, AL591503.1, CFP, RBM3, AC115618.1, ENSG00000279528, WDR13, RNU6-1056P,
PCSK1N, TIMM17B, PRAF2, ENSG00000279422, USP27X-DT, USP27X, MIR532, MIR188, MAGED1, FAM120C, VCF2, PAGE5, RRAGB, SPIN3, MTND2P25, MTND1P31, LINC01278, ARHGEF9, AMER1, AL356317.2, MSN, EDA2R, OPHN1, RNA5SP506, GDPD2,
LOC105373244, DLG3, RNU4-81P, TEX11, GJB1, ZMYM3, ITGB1BP2, ERCC6L, RPS4X, LRRFIP2P1, RNU6-1044P, DDX3P2, MIR421, MIR374B, MIR374C, FTX, TRAPPC13P1, MIR384, ATP7A, ENSG00000248503, MIR4328, BRWD3, LOC124905202, CYLC1, RPS6KA6,
CPXCR1, ENSG00000270745, PABPC5, PABPC5-AS1, MIR548M, AL022151.1, TSPAN6, TRMT2B, TIMM8A, ARMCX5, ARMCX5-GPRASP2, AL035427.2, ENSG00000230320, ZCCHC18, NRK, NCBP2L, PSMD10, ATG4A, COL4A5, COL4A6, RNA5SP512, ENSG00000270413, NKRF, ENSG00000289864, SEPTIN6,
SOWAHD, RNF113A, NDUFA1, ENSG00000101883, NKAPP1, C1GALT1C1, ENSG00000232412, ENSG00000225689, OCRL, ENOX2, ENSG00000228450, MBNL3, RNU6-203P, HPRT1, PLAC1, PABIR2, ENSG00000290806, CROCCP1, ADGRG4, F9, SOX3, SLITRK4, ENSG00000201912, ENSG00000234748, MIR506,
MIR507, FMR1NB, ENSG00000223516, AFF2, MAGEA8, ENSG00000230899, GABRQ, CSAG1, MAGEA12, CSAG4, ENSG00000063587, ATP2B3, DUSP9, PLXNB3, SRPK3, L1CAM, RENBP, SNORA70, GDI1, RN7SL697P, GAB3, SMIM9, BRCC3, MTCP1, SPRY3,
TMLHE, ELOCP24, RNU6-1334P, RPS4Y1, AC006040.1, AGPAT5P1, PRKY, ENSG00000289826, UTY, NLGN4Y-AS1, ENSG00000234620, TXLNGY, BCORP1
